Organism: Xenopus laevis
Source: Gene Ontology annotations
Aspect: biological process
Evidence codes: IEA electronic annotation

Genes annotated directly: acts upstream of or within, IEA (6):
- cds1.L
- cds2.L
- cds2.S
- gpam.L (glycerol-3-phosphate acyltransferase, mitochondrial L homeolog)
- gpam.S (glycerol-3-phosphate acyltransferase, mitochondrial S homeolog)
- gpat3.L (glycerol-3-phosphate acyltransferase 3 L homeolog)

GO term: CDP-diacylglycerol biosynthetic process
The chemical reactions and pathways resulting in the formation of CDP-diacylglycerol, CDP-1,2-diacylglycerol, a substance composed of diacylglycerol in glycosidic linkage with cytidine diphosphate.
Identifier: GO:0016024
Synonyms: CDP-diacylglycerol anabolism; CDP-diacylglycerol biosynthesis; CDP-diacylglycerol formation; CDP-diacylglycerol synthesis
Parent terms: is a CDP-diacylglycerol metabolic process; is a glycerophospholipid biosynthetic process
